Organism: Homo sapiens
Source: Orphanet rare diseases and associated genes

Associated genes (1):
- DPYD: disease-causing germline mutation(s)

Disease: Dihydropyrimidine dehydrogenase deficiency
A rare disorder of pyrimidine metabolism characterized by a variable phenotype ranging from absence of symptoms to severe neurological involvement with developmental delay, intellectual disability, and seizures. Additional signs and symptoms may include hypotonia, microcephaly, ocular abnormalities (such as microphthalmia, nystagmus, and strabismus), and autistic behavior, among others. Analysis of urine typically shows high levels of uracil and thymine. Patients are at risk of suffering from severe toxicity after the administration of the anti-neoplastic agent 5-fluorouracil.
Identifier: ORPHA:1675
Parent terms: is a Disorder of pyrimidine metabolism; is a Neurometabolic disease
